Organism: Homo sapiens
Source: GenCC gene-disease validity submissions

Genes (1):
- APOL1 (apolipoprotein L1): definitive (autosomal recessive, ClinGen) PMID:20647424 PMID:21997392; strong (autosomal recessive, Labcorp Genetics (formerly Invitae)) PMID:17192540 PMID:23349334; moderate (autosomal dominant, PanelApp Australia) PMID:20635188 PMID:20647424

Disease: focal segmental glomerulosclerosis 4, susceptibility to
Identifier: MONDO:0012931
